Smith-Magenis Syndrome
Homo sapiens, Harmonizome dataset DisGeNET Gene-Disease Associations

Smith-Magenis syndrome (SMS) is a complex genetic disorder characterized by variable intellectual deficit, sleep disturbance, craniofacial and skeletal anomalies, psychiatric disorders, and speech and motor delay. (Orphanet Rare Disease Ontology, Orphanet_819)

Link: https://www.disgenet.org/browser/0/1/0/C0795864
Set type: disease
Association: gene-disease associations curated from genetic association studies
Measurement: genetic association by data aggregation from genome-wide association and other genetic association studies

Genes (45):
- CLOCK (clock circadian regulator)
- COPS3 (COP9 signalosome subunit 3)
- DEAF1 (DEAF1 transcription factor)
- ENDOU (endonuclease, poly(U) specific)
- ERBB2 (erb-b2 receptor tyrosine kinase 2)
- EXOSC6 (exosome component 6)
- FLCN (folliculin)
- FLII (FLII actin remodeling protein)
- FMR1 (fragile X messenger ribonucleoprotein 1)
- GAD2 (glutamate decarboxylase 2)
- GDF1 (growth differentiation factor 1)
- GH1 (growth hormone 1)
- GRIN2B (glutamate ionotropic receptor NMDA type subunit 2B)
- HDAC4 (histone deacetylase 4)
- IFIH1 (interferon induced with helicase C domain 1)
- INS (insulin)
- IQSEC2 (IQ motif and Sec7 domain ArfGEF 2)
- LLGL1 (LLGL scribble cell polarity complex component 1)
- MBD5 (methyl-CpG binding domain protein 5)
- MFAP4 (microfibril associated protein 4)
- MMP13 (matrix metallopeptidase 13)
- MYO15A (myosin XVA)
- NT5M (5',3'-nucleotidase, mitochondrial)
- NUDT10 (nudix hydrolase 10)
- PACC1 (proton activated chloride channel 1)
- PLAAT4 (phospholipase A and acyltransferase 4)
- PMP22 (peripheral myelin protein 22)
- PPP1R13L (protein phosphatase 1 regulatory subunit 13 like)
- PRPF31 (pre-mRNA processing factor 31)
- RAI1 (retinoic acid induced 1)
- RARA (retinoic acid receptor alpha)
- RASD1 (ras related dexamethasone induced 1)
- REM1 (RRAD and GEM like GTPase 1)
- RIGI (RNA sensor RIG-I)
- RNF112 (ring finger protein 112)
- RNH1 (ribonuclease/angiogenin inhibitor 1)
- S100A10 (S100 calcium binding protein A10)
- SHC3 (SHC adaptor protein 3)
- SMS (spermine synthase)
- SREBF1 (sterol regulatory element binding transcription factor 1)
- STS (steroid sulfatase)
- TCF20 (transcription factor 20)
- TNFRSF13B (TNF receptor superfamily member 13B)
- TP53 (tumor protein p53)
- WWOX (WW domain containing oxidoreductase)
